# Riboflavin (HMDB00244)

Organism: Homo sapiens
Source: Enrichr library HMDB Metabolites
Set type: enzymes and proteins linked to a metabolite
Resource: http://www.hmdb.ca/downloads

Genes (12):
- ACP1 (acid phosphatase 1)
- ACP3 (acid phosphatase 3)
- ACP4 (acid phosphatase 4)
- ACP5 (acid phosphatase 5, tartrate resistant)
- ACP6 (acid phosphatase 6, lysophosphatidic)
- BLVRB (biliverdin reductase B)
- MAOA (monoamine oxidase A)
- MTHFR (methylenetetrahydrofolate reductase)
- PYGL (glycogen phosphorylase L)
- RFK (riboflavin kinase)
- RFT1 (RFT1 glycolipid translocator homolog)
- RFT1SV
